# monoatomic ion transport

Organism: Homo sapiens
Source: Harmonizome dataset GO Biological Process Annotations 2025
Set type: biological process
Association: gene-biological process associations from curated gene annotations
Measurement: association by literature curation

Genes (101):
AKAP7, AQP11, ATP10D, ATP11B, ATP1A4, CALHM1, CHRFAM7A, CHRNA2, CHRNA3, CHRNA4, CHRNB1, CHRNB2, CHRNB4, CNGA3, CNGB1, CNGB3, CTNS, GABRB1, GLRA1, GLRB, GPRIN1, HCN4, LASP1, LRRC8A, MCOLN1,
NHERF4, P2RX1, PANX1, PANX2, PANX3, PIEZO1, PIEZO2, PKD1L3, PKD2L1, PLP2, SLC12A1, SLC12A2, SLC12A3, SLC12A4, SLC12A5, SLC12A6, SLC12A7, SLC15A1, SLC15A3, SLC15A4, SLC17A1, SLC17A5, SLC17A6, SLC17A7, SLC17A8,
SLC1A1, SLC1A2, SLC1A3, SLC1A6, SLC1A7, SLC20A1, SLC20A2, SLC24A1, SLC24A3, SLC24A4, SLC24A5, SLC25A1, SLC25A10, SLC25A18, SLC25A22, SLC25A26, SLC26A11, SLC26A3, SLC26A4, SLC26A6, SLC26A7, SLC26A9, SLC32A1, SLC36A1, SLC36A2,
SLC39A1, SLC4A1, SLC4A2, SLC5A12, SLC5A5, SLC5A8, SLC8A1, SLC8A2, SLC8A3, SLC8B1, SLC9A1, SLC9A2, SLC9A3, SLC9A4, SLC9A5, SLC9A7, SLC9A8, SLC9A9, TMEM63C, TRPA1, TRPC6, TRPM3, TSPO, VDAC1, VDAC2,
WNK1

Link: http://amigo.geneontology.org/amigo/term/GO:0006811
